# positive regulation of macrophage colony-stimulating factor signaling pathway

Organism: Rattus norvegicus
Source: Gene Ontology annotations
Aspect: biological process
Evidence codes: ISO sequence orthology

Any process that activates or increases the frequency, rate or extent of macrophage colony-stimulating factor signaling pathway.

Genes annotated directly (1):
- Csf1 (colony stimulating factor 1): involved in, ISO

Identifier: GO:1902228
Synonyms: positive regulation of M-CSF signaling pathway; positive regulation of macrophage colony-stimulating factor signalling pathway; up regulation of M-CSF signaling pathway; up regulation of macrophage colony-stimulating factor signaling pathway; up regulation of macrophage colony-stimulating factor signalling pathway; up-regulation of M-CSF signaling pathway
Parent terms: is a positive regulation of cytokine-mediated signaling pathway; is a regulation of macrophage colony-stimulating factor signaling pathway
Regulates: positively regulates macrophage colony-stimulating factor signaling pathway
